sensitive to 4-amino-1-methyl-1H-imidazole-5-carboselenoamide
Schizosaccharomyces pombe, PomBase single-locus phenotype annotations

A phenotype observed in the vegetative growth phase of the life cycle in which cells show increased sensitivity to 4-amino-1-methyl-1H-imidazole-5-carboselenoamide. Cells stop growing (and may die) at a concentration of 4-amino-1-methyl-1H-imidazole-5-carboselenoamide that allows wild type cells to grow.

Identifier: FYPO:0004434
Synonyms: hypersensitive to 4-amino-1-methyl-1H-imidazole-5-carboselenoamide; sensitive to 4-amino-1-methyl-1H-imidazole-5-carboselenoamide during vegetative growth
Parent terms: is a increased sensitivity to chemical during vegetative growth

Genes whose perturbation gives this phenotype (4):
- bub3 (mitotic spindle checkpoint WD repeat protein Bub3): bub3delta (deletion, cell growth assay) PMID:18204818
- clr4 (histone lysine H3-K9 methyltransferase (Suv39) Clr4): clr4delta (deletion, cell growth assay) PMID:18204818
- hus1 (checkpoint clamp complex protein Hus1): hus1delta (deletion, cell growth assay) PMID:18204818
- rad3 (ATR checkpoint kinase Rad3): rad3delta (deletion, cell growth assay) PMID:18204818
